Organism: Homo sapiens
Source: Harmonizome dataset PFOCR Pathway Figure Associations 2023
Set type: pathway

Genes (22):
- ANGPT2 (angiopoietin 2)
- CCL20 (C-C motif chemokine ligand 20)
- CCN1 (cellular communication network factor 1)
- CRYAB (crystallin alpha B)
- DUSP5 (dual specificity phosphatase 5)
- GRB10 (growth factor receptor bound protein 10)
- HIVEP2 (HIVEP zinc finger 2)
- KLF5 (KLF transcription factor 5)
- MAP3K8 (mitogen-activated protein kinase kinase kinase 8)
- MXD1 (MAX dimerization protein 1)
- NFKB1 (nuclear factor kappa B subunit 1)
- NPPB (natriuretic peptide B)
- NR4A1 (nuclear receptor subfamily 4 group A member 1)
- P2RY6 (pyrimidinergic receptor P2Y6)
- PLK3 (polo like kinase 3)
- POP7 (POP7 ribonuclease P/MRP subunit)
- RELB (RELB proto-oncogene, NF-kB subunit)
- SQSTM1 (sequestosome 1)
- THBS1 (thrombospondin 1)
- TTN (titin)
- VCL (vinculin)
- VLDLR (very low density lipoprotein receptor)

Gene list: PMC2782433__F1
COPPER ACTIVATION OF NFKB SIGNALING IN HEPG2 CELLS (Pathway Figure Optical Character Recognition, )
Study: PMC2782433
Link: https://pfocr.wikipathways.org/figures/PMC2782433__F1.html
